MP_INCREASED_CHEMICAL_NOCICEPTIVE_THRESHOLD
Mus musculus, MSigDB 2026.2.Mm, Mammalian Phenotype Ontology

a greater than average concentration at which chemically induced pain sensation is first detectable

Exact source: MP:0008531

Members (30):
Abcc4 Adcy1 Adcy8 Bambi Cacna1b Calca Cnr1 Drgx Faah Grik1 Hdc Htr3a Kcnip3 Ngf Nmur2 Ntrk1 Pirt Pomk Prokr1 Ptger1 Ptgir Ptgs2 Scn9a Tacr1 Tafa4
Trim23 Trpa1 Trpm3 Trpv1 Trpv4
